CTCF_retinal pigment epithelial cell_hg19_2
Homo sapiens, Harmonizome dataset ENCODE Transcription Factor Binding Site Profiles

Set type: transcription factor binding site profile
Association: gene-transcription factor binding site profile associations by binding of transcription factor near transcription start site of gene in cell line
Measurement: transcription factor DNA-binding by ChIP-seq

Genes (2163):
A1BG-AS1, A2ML1, AAA1, AAAS, AADAT, AAK1, AAMDC, AANAT, AARS2, AARSD1, AASDHPPT, AATF, ABCA1, ABCA15P, ABCA17P, ABCA2, ABCA3, ABCA4, ABCB10, ABCB6, ABCB7, ABCB8, ABCB9, ABCC1, ABCC10,
ABCC3, ABCC4, ABCC5, ABCD1, ABCD2, ABCD4, ABCE1, ABCF2, ABHD1, ABHD14A, ABHD14A-ACY1, ABHD14B, ABHD15, ABHD17B, ABHD17C, ABHD18, ABHD3, ABHD4, ABHD5, ABHD6, ABHD8, ABI1, ABITRAM, ABL1, ABLIM3,
ABR, ABT1, ABTB2, ABTB3, ACAA1, ACAD11, ACAD8, ACADSB, ACADVL, ACAP3, ACAT1, ACBD3, ACBD4, ACBD5, ACBD6, ACBD7, ACCS, ACE, ACER2, ACER3, ACHE, ACIN1, ACKR3, ACO1, ACOT1,
ACOT11, ACOT12, ACOT13, ACOT2, ACOT4, ACOT7, ACOX1, ACOX3, ACP2, ACRV1, ACSF2, ACSL3, ACSM1, ACSS2, ACTB, ACTC1, ACTL10, ACTL6A, ACTL7B, ACTL8, ACTR1A, ACTR1B, ACTR3C, ACVR1, ACVR1C,
ACVR2A, ACY1, ACYP2, ADA, ADAM11, ADAM12, ADAM15, ADAM17, ADAM19, ADAM22, ADAM23, ADAM32, ADAM9, ADAMTS1, ADAMTS10, ADAMTS12, ADAMTS14, ADAMTS15, ADAMTS16, ADAMTS17, ADAMTS19, ADAMTS2, ADAMTS20, ADAMTS3, ADAMTS5,
ADAMTS6, ADAMTS7, ADAMTS8, ADAMTS9, ADAMTS9-AS2, ADAMTSL2, ADAMTSL3, ADAMTSL4, ADAMTSL5, ADCK1, ADCK5, ADCY1, ADCY4, ADCY5, ADCY8, ADCYAP1, ADD2, ADGRA3, ADGRB2, ADGRB3, ADGRG2, ADGRG3, ADGRG6, ADIRF, ADISSP,
ADK, ADM, ADM5, ADNP, ADORA1, ADORA2B, ADPGK, ADPRM, ADPRS, ADRA1B, ADRA1D, ADRA2A, ADRA2B, ADRA2C, ADRB3, ADRM1, ADSL, ADSS1, ADSS2, AEN, AFAP1, AFAP1L2, AFF1, AFG3L2, AFMID,
AFP, AFTPH, AGA, AGAP1, AGAP11, AGAP3, AGBL1, AGBL3, AGBL5, AGFG1, AGMAT, AGO1, AGO2, AGPAT2, AGRN, AGT, AGTRAP, AHCY, AHCYL1, AHDC1, AHNAK, AHSA1, AHSG, AIF1L, AIFM2,
AIG1, AIP, AIPL1, AIRIM, AJAP1, AJM1, AJUBA, AK3, AK4, AK9, AKAP1, AKAP12, AKAP8L, AKIRIN2, AKR1B1, AKR1B15, AKR1C2, AKR7A2P1, AKT1, ALAD, ALCAM, ALDH16A1, ALDH1A2, ALDH1B1, ALDH2,
ALDH3A2, ALDH3B1, ALDH5A1, ALDH6A1, ALDH7A1, ALDH9A1, ALG10, ALG10B, ALG11, ALG13, ALG1L1P, ALG3, ALG5, ALG6, ALG9, ALK, ALKBH1, ALKBH2, ALKBH4, ALKBH5, ALKBH8, ALOX12P2, ALOXE3, ALPK3, ALPL,
ALS2CL, ALX1, AMDHD1, AMDHD2, AMER1, AMFR, AMIGO2, AMIGO3, AMMECR1, AMPD3, AMPH, AMT, AMZ1, ANAPC1, ANAPC10, ANAPC2, ANAPC5, ANAPC7, ANGEL1, ANGPT1, ANGPT2, ANGPTL4, ANGPTL5, ANK3, ANKAR,
ANKH, ANKIB1, ANKK1, ANKLE1, ANKLE2, ANKMY1, ANKRD10, ANKRD11, ANKRD13B, ANKRD13C, ANKRD13D, ANKRD17, ANKRD18A, ANKRD18B, ANKRD18DP, ANKRD19P, ANKRD2, ANKRD20A2P, ANKRD20A3P, ANKRD20A4P, ANKRD20A5P, ANKRD20A8P, ANKRD30BL, ANKRD31, ANKRD36,
ANKRD36B, ANKRD37, ANKRD39, ANKRD44, ANKRD45, ANKRD46, ANKRD50, ANKRD52, ANKRD53, ANKRD6, ANKRD63, ANKRD9, ANKS6, ANO3, ANO5, ANO6, ANO9, ANP32B, ANTKMT, ANTXR1, ANXA11, ANXA2P2, ANXA2R, ANXA4, ANXA5,
ANXA6, ANXA7, AOC2, AOX1, AP1AR, AP1G2, AP1S1, AP1S2, AP1S3, AP2A2, AP2M1, AP3B1, AP3M1, AP3M2, AP3S1, AP4B1, AP4E1, AP5M1, AP5S1, APAF1, APBA1, APBA2, APBA3, APBB1, APBB2,
API5, APLF, APLN, APLP2, APMAP, APOA1, APOA5, APOB, APOBEC3B, APOBEC4, APOE, APOL2, APOM, APOO, APP, APPL2, APRT, AQP11, AQP3, AQP6, AQP7, AQP7P1, AQR, ARAF, ARAP2,
ARC, ARF3, ARF4, ARF5, ARF6, ARFGAP2, ARFIP1, ARFRP1, ARG2, ARHGAP10, ARHGAP11B, ARHGAP12, ARHGAP19, ARHGAP19-SLIT1, ARHGAP20, ARHGAP21, ARHGAP22, ARHGAP24, ARHGAP26, ARHGAP27, ARHGAP29, ARHGAP4, ARHGAP40, ARHGAP42, ARHGAP5,
ARHGAP5-AS1, ARHGDIA, ARHGEF1, ARHGEF10L, ARHGEF12, ARHGEF16, ARHGEF17, ARHGEF2, ARHGEF3, ARHGEF39, ARHGEF40, ARID1A, ARID1B, ARID2, ARID4B, ARID5A, ARID5B, ARIH1, ARIH2, ARIH2OS, ARK2N, ARL15, ARL2, ARL2-SNX15, ARL3,
ARL4A, ARL4C, ARL5C, ARL6, ARL6IP1, ARL6IP6, ARL8B, ARMC10, ARMC12, ARMC5, ARMC6, ARMCX6, ARMH1, ARPC1A, ARPC3, ARPC4, ARPC4-TTLL3, ARPC5, ARPC5L, ARPP19, ARRB1, ARRB2, ARRDC3, ARSA, ARSB,
ARSI, ARSJ, ARSK, ART4, ARTN, ARV1, ASAH1, ASAP1, ASAP2, ASAP3, ASB16, ASB6, ASB8, ASB9P1, ASF1A, ASF1B, ASGR1, ASIC1, ASNS, ASNSD1, ASPHD1, ASTL, ASTN2, ATAD1, ATAD2,
ATAD2B, ATE1, ATF1, ATF4, ATF7IP, ATG101, ATG12, ATG13, ATG16L1, ATG16L2, ATG2A, ATL1, ATL2, ATL3, ATM, ATMIN, ATN1, ATOH7, ATOH8, ATOSA, ATOSB, ATP10D, ATP12A, ATP13A1, ATP13A2,
ATP1B1, ATP1B3, ATP2B4, ATP2C2, ATP5F1D, ATP5MC1, ATP5MC2, ATP5MC3, ATP5ME, ATP5MG, ATP5MJ, ATP5PF, ATP6V0A1, ATP6V0C, ATP6V0CP3, ATP6V0D1, ATP6V0E1, ATP6V0E2, ATP6V1A, ATP6V1C2, ATP6V1D, ATP6V1F, ATP6V1G1, ATP6V1G2, ATP6V1H,
ATP7A, ATP7B, ATP8B2, ATP8B3, ATP8B5P, ATP9A, ATP9B, ATPAF2, ATRNL1, ATXN1, ATXN3, ATXN7L1, ATXN7L2, ATXN7L3, ATXN7L3B, AUNIP, AUP1, AURKAIP1, AVIL, AVPI1, AVPR1A, AXDND1, AXIN1, AXIN2, AZGP1P1,
AZI2, AZIN1, B2M, B3GALNT2, B3GALT4, B3GALT5-AS1, B3GALT6, B3GAT2, B3GAT3, B3GLCT, B3GNT2, B3GNT7, B3GNT9, B4GALNT1, B4GALNT4, B4GALT3, B4GALT4, B4GALT5, B4GALT6, B4GALT7, B9D1, BAALC, BAALC-AS2, BACC1, BACE1,
BACE2, BACH2, BAD, BAG1, BAG2, BAG3, BAHD1, BAIAP2L1, BAK1, BAMBI, BANF1, BANK1, BANP, BARX2, BASP1, BATF2, BATF3, BAZ1A, BAZ1B, BAZ2A, BBIP1, BBOX1, BBS1, BBS10, BBS12,
BBS5, BBS9, BCAM, BCAP29, BCAP31, BCAR3, BCAS4, BCAT1, BCL11A, BCL11B, BCL2, BCL2L1, BCL2L11, BCL2L12, BCL2L13, BCL6B, BCL7C, BCLAF1, BCO2, BCR, BCRP2, BCS1L, BDH2, BDNF, BDP1,
BECN1, BEND3, BEND6, BEST4, BEX1, BEX5, BGN, BHLHE40, BHLHE41, BHMT, BICD1, BICD2, BICDL1, BICDL2, BICDL3P, BIK, BIN1, BIRC2, BIRC3, BIRC7, BIVM, BKGD, BLID, BLM, BLOC1S3,
BLOC1S4, BLOC1S5, BLOC1S5-TXNDC5, BLVRB, BMF, BMP1, BMP2, BMP4, BMP6, BMPER, BMPR1A, BMPR1B, BNC2, BNIP1, BNIP2, BNIP3, BNIP3L, BOD1, BOD1L1, BOLA3, BOLA3-DT, BOLL, BPGM, BPHL, BPI,
BPIFA2, BPNT1, BPTF, BRAF, BRAT1, BRCA1, BRD4, BRD7, BRD8, BRF2, BRI3BP, BRINP3, BRPF1, BRPF3, BRSK2, BRWD1, BRWD1-AS1, BRWD3, BTBD1, BTBD17, BTBD18, BTBD19, BTBD7, BTC, BTD,
BTF3, BTG1, BTG2, BTG4, BTN2A1, BTN2A3P, BTRC, BUB1, BUB3, BYSL, BZW1, C10orf95, C11orf24, C11orf71, C11orf86, C12orf42, C12orf56, C12orf57, C12orf71, C12orf75, C14orf119, C14orf132, C15orf40, C15orf61, C16orf86,
C16orf95, C17orf100, C17orf107, C17orf75, C18orf54, C19orf12, C19orf25, C1GALT1, C1GALT1C1, C1orf115, C1orf122, C1orf174, C1orf210, C1orf220, C1orf35, C1orf50, C1orf52, C1orf53, C1orf56, C1QB, C1QBP, C1QC, C1QL1, C1QL3, C1QL4,
C1QTNF1, C1R, C1RL, C1RL-AS1, C1S, C20orf141, C20orf203, C20orf96, C21orf58, C2CD2, C2CD3, C2CD4A, C2CD4B, C2CD5, C2orf72, C3orf18, C3orf36, C3orf49, C3orf80, C4orf36, C4orf46, C5orf15, C5orf22, C6orf141, C6orf62,
C6orf89, C7orf25, C7orf57, C8G, C8orf34, C8orf76, C9orf163, C9orf40, C9orf43, C9orf50, C9orf85, CA1, CA11, CA13, CA14, CA2, CA5B, CA9, CAAP1, CAB39, CAB39L, CABCOCO1, CABLES2, CABP1, CACHD1,
CACNA1C, CACNA1D, CACNA1H, CACNA1S, CACNA2D1, CACNB3, CACNG2, CACNG7, CACYBP, CAD, CADM1, CADM2, CADPS, CADPS2, CAGE1, CALB2, CALCA, CALCB, CALHM5, CALM2, CALR, CAMK1D, CAMK2B, CAMK2D, CAMKK2,
CAMLG, CAMSAP3, CAMTA1, CAMTA2, CAND1, CAPG, CAPN1, CAPN15, CAPN5, CAPN7, CAPNS1, CAPRIN2, CAPSL, CAPZA2, CARD9, CARINH, CARM1, CARNMT1, CARS1, CARS2, CASC2, CASD1, CASK, CASKIN1, CASKIN2,
CASP10, CASP2, CASP3, CASP6, CASP7, CASP8, CASP9, CATIP, CATSPER4, CATSPERD, CATSPERG, CATSPERT, CAV1, CAV2, CBFB, CBL, CBLC, CBLL1, CBLN1, CBLN2, CBR4, CBX2, CBX4, CBX6, CBY3,
CC2D1B, CC2D2B, CCBE1, CCDC107, CCDC110, CCDC117, CCDC124, CCDC127, CCDC134, CCDC142, CCDC144A, CCDC144BP, CCDC144CP, CCDC144NL, CCDC148, CCDC149, CCDC150, CCDC163, CCDC171, CCDC175, CCDC178, CCDC18, CCDC180, CCDC184, CCDC24,
CCDC28B, CCDC38, CCDC39, CCDC42, CCDC43, CCDC47, CCDC59, CCDC6, CCDC63, CCDC66, CCDC7, CCDC71L, CCDC73, CCDC74B, CCDC8, CCDC80, CCDC83, CCDC85A, CCDC85B, CCDC87, CCDC88A, CCDC88B, CCDC88C, CCDC92, CCDC93,
CCDC97, CCDC9B, CCER1, CCL1, CCL16, CCL27, CCL8, CCN1, CCN2, CCNA2, CCNB2, CCND1, CCND3, CCNDBP1, CCNE2, CCNF, CCNG2, CCNI2, CCNJ, CCNJL, CCNK, CCNL1, CCNL2, CCNO, CCNT1,
CCNT2, CCP110, CCPG1, CCR1, CCR10, CCR5, CCR9, CCS, CCSER1, CCT2, CCT3, CCT6A3P, CCZ1, CCZ1B, CD14, CD160, CD164, CD177, CD200, CD209, CD22, CD24, CD274, CD276, CD2AP,
CD300A, CD300LB, CD300LG, CD38, CD55, CD58, CD59, CD6, CD63, CD72, CD80, CD82, CD83, CD8A, CDADC1, CDAN1, CDC14A, CDC16, CDC20, CDC20B, CDC25B, CDC26, CDC27, CDC34, CDC37,
CDC37L1, CDC40, CDC42BPA, CDC42BPB, CDC42BPG, CDC42EP1, CDC42EP2, CDC42EP4, CDC42SE1, CDC42SE2, CDC7, CDC73, CDCA3, CDCA4, CDCA7, CDCA8, CDH1, CDH11, CDH12, CDH13, CDH2, CDH22, CDH23, CDH24, CDH3,
CDH4, CDH9, CDHR2, CDIPT, CDK13, CDK14, CDK17, CDK18, CDK20, CDK2AP1, CDK2AP2, CDK3, CDK5, CDK5RAP1, CDK5RAP3, CDK6, CDK8, CDK9, CDKL4, CDKN1C, CDKN2A, CDKN2A-AS1, CDKN2AIP, CDKN2B, CDKN2B-AS1,
CDKN2C, CDKN2D, CDKN3, CDON, CDR2L, CDRT15P3, CDS2, CDV3, CDX1, CDYL2, CEACAM1, CEACAM3, CEACAM5, CEACAM6, CEACAM8, CEBPA, CEBPB, CEBPD, CEBPE, CEBPG, CEBPZ, CECR3, CEL, CELF1, CELF2,
CELF3, CELF5, CELSR1, CELSR3, CEMIP, CENATAC, CEND1, CENPA, CENPB, CENPF, CENPL, CENPM, CENPN, CENPO, CENPS, CENPS-CORT, CENPV, CEP104, CEP120, CEP126, CEP135, CEP152, CEP162, CEP350, CEP57,
CEP57L1, CEP70, CEP85, CEP95, CEP97, CERCAM, CERK, CERKL, CERS1, CERS5, CES3, CES4A, CETN3, CETN4P, CFAP184, CFAP20, CFAP206, CFAP210, CFAP276, CFAP299, CFAP410, CFAP418, CFAP46, CFAP52, CFAP58,
CFAP68, CFAP69, CFAP73, CFAP77, CFAP90, CFAP97D1, CFD, CFL1, CFL1P1, CFLAR, CFLAR-AS1, CGB1, CGB2, CGB7, CGNL1, CGRRF1, CHAC1, CHAC2, CHAF1A, CHCHD10, CHCHD4, CHCHD5, CHCHD6, CHCT1, CHD1L,
CHD2, CHD3, CHD4, CHD5, CHD7, CHD9, CHDH, CHEK1, CHGB, CHL1, CHLSN, CHMP4A, CHMP4C, CHMP5, CHMP6, CHN1, CHN2, CHP1, CHPT1, CHRAC1, CHRM1, CHRNA1, CHRNA3, CHRNA5, CHRNA7,
CHRNB1, CHRNB4, CHRND, CHRNE, CHST11, CHST12, CHST13, CHST15, CHST2, CHST7, CHSY3, CHUK, CIAO1, CIART, CIB1, CIB2, CIDEA, CIDEB, CILP, CIMIP2C, CIMIP5, CIRBP, CIRBP-AS1, CIROZ, CISD3,
CISH, CITED2, CITED4, CIZ1, CKAP4, CKB, CKLF, CKLF-CMTM1, CKS1B, CLASP2, CLCF1, CLCN2, CLCN3, CLDN1, CLDN11, CLDN2, CLDN23, CLDN6, CLEC11A, CLEC12B, CLEC16A, CLGN, CLIC4, CLIC6, CLIP1,
CLN3, CLOCK, CLPB, CLPTM1L, CLSPN, CLSTN1, CLSTN2, CLSTN3, CLTA, CLTB, CLTCL1, CLU, CLUHP3, CLUL1, CLXN, CLYBL, CMC2, CMIP, CMKLR1, CMPK1, CMPK2, CMSS1, CMTM2, CMTM3, CMTM4,
CMTM8, CMTR2, CNEP1R1, CNIH1, CNKSR2, CNKSR3, CNN3, CNNM2, CNNM3, CNNM4, CNOT10, CNOT11, CNOT3, CNOT4, CNOT6L, CNOT7, CNOT8, CNPPD1, CNPY1, CNR1, CNTFR, CNTN4, CNTN5, CNTNAP1, CNTNAP5,
CNTROB, COA1, COBL, COBLL1, COCH, COG1, COG2, COG3, COG8, COIL, COL12A1, COL13A1, COL14A1, COL16A1, COL18A1, COL19A1, COL1A1, COL1A2, COL20A1, COL21A1, COL22A1, COL23A1, COL26A1, COL27A1, COL2A1,
COL4A3, COL4A4, COL5A1, COL5A2, COL6A2, COL6A4P1, COL8A1, COL8A2, COL9A2, COLCA1, COLEC12, COLGALT1, COMMD2, COMMD6, COMMD8, COMTD1, COPA, COPRS, COPS4, COPS5, COPS7B, COPS8, COPZ1, COPZ2, COQ10A,
COQ10B, COQ2, COQ6, CORIN, CORO1C, CORO2A, CORO2B, CORO7, CORO7-PAM16, COX11, COX14, COX15, COX20, COX4I1, COX6A1, COX6C, COX7A2L, COX7B, COX8A, COXFA4L3, CPE, CPEB1, CPEB2, CPEB3, CPED1,
CPLANE1, CPN2, CPNE2, CPNE3, CPNE4, CPNE5, CPNE7, CPNE8, CPS1-IT1, CPSF1, CPSF4, CPSF7, CPT1B, CPT1C, CPVL, CPZ, CR2, CRABP2, CRACR2A, CRB2, CRBN, CRCP, CREB1, CREB3L1, CREB3L2,
CREB3L4, CREB5, CREBBP, CREBZF, CREG2, CRELD1, CREM, CRH, CRIM1, CRIP1, CRIP2, CRIP3, CRIPT, CRISPLD1, CRK, CRKL, CRLF3, CRMA, CRY1, CRY2, CRYBA2, CRYBB2P1, CRYBG1, CRYM, CRYZ,
CSAD, CSDE1, CSF3, CSGALNACT2, CSHL1, CSK, CSMD3, CSNK1A1, CSNK1G1, CSNK1G2, CSNK2A2, CSPP1, CSRNP1, CSRNP2, CSRNP3, CSRP1, CSRP2, CST9, CSTF2, CSTF3, CT62, CTBP2, CTCF, CTCFL, CTDNEP1,
CTDSP1, CTDSPL2, CTHRC1, CTIF, CTNNA2, CTNNA3, CTNNB1, CTNND1, CTNND2, CTNS, CTPS1, CTR9, CTRL, CTSA, CTSB, CTSD, CTSF, CTSH, CTSL, CTSO, CTTNBP2, CTTNBP2NL, CTU1, CTXN1, CUL5,
CUTA, CUTC, CUX1, CUX2, CX3CL1, CXADR, CXCL1, CXCL12, CXCL2, CXCL3, CXCL5, CXCR1, CXCR4, CXorf38, CXorf58, CXorf66, CXXC1, CXXC5, CYB561, CYB561D1, CYB5A, CYB5D1, CYB5R1, CYB5R4, CYBRD1,
CYC1, CYFIP2, CYP1B1, CYP20A1, CYP26A1, CYP26C1, CYP27B1, CYP2U1, CYP3A7, CYP46A1, CYP4V2, CYP51A1, CYP7B1, CYREN, CYRIB, CYS1, CYSTM1, CYTH3, CYTL1, D2HGDH, DAAM1, DAAM2, DAB1, DAB2, DAB2IP,
DACT1, DACT3, DAD1, DAGLA, DALRD3, DAPK1, DAPK2, DAPK3, DARS2, DAZAP1, DAZAP2, DBIL5P, DBNDD1, DBNDD2, DBP, DCAF12, DCAF15, DCAF17, DCAF5, DCAF6, DCC, DCLK2, DCLK3, DCLRE1B, DCLRE1C,
DCTD, DCTN1, DCTN2, DCTN6, DCTPP1, DCUN1D4, DCXR, DDAH1, DDAH2, DDHD1, DDHD2, DDIT3, DDIT4, DDN, DDOST, DDR2, DDX1, DDX10, DDX11, DDX18, DDX20, DDX21, DDX23, DDX24, DDX27,
DDX3X, DDX41, DDX42, DDX46, DDX47, DDX5, DDX52, DDX55, DDX6, DDX60, DEAF1, DECR1, DECR2, DEDD, DEF6, DEF8, DEFB121, DEFB132, DEGS1, DEK, DEMA1, DENND1C, DENND2C, DENND3, DENND4B,
DENND5B, DENND6B, DENR, DEPDC1, DEPDC1B, DEPDC4, DEPP1, DEPTOR, DERA, DES, DESI1, DESI2, DET1, DFFB, DGAT1, DGAT2, DGCR5, DGKA, DGKD, DGKE, DGKH, DHFR, DHODH, DHRS13, DHRS4,
DHRS4-AS1, DHRS4L1, DHRS7, DHTKD1, DHX15, DHX29, DHX34, DHX35, DHX8, DIAPH1, DIP2B, DIPK2A, DIRAS1, DIRAS2, DIRAS3, DIRC3, DIS3, DKK1, DKK2, DKKL1, DLEU1, DLEU2, DLG4, DLG5, DLGAP1,
DLK2, DLL1, DLL3, DLL4, DLX1, DLX2, DLX3, DMAC2, DMAC2L, DMBX1, DMC1, DMKN, DMPK, DMRT1, DMRT2, DMRTA1, DMTN, DMXL2, DNAAF1, DNAAF19, DNAAF2, DNAAF3, DNAAF5, DNAAF9, DNAH10,
DNAH11, DNAH7, DNAJA4, DNAJB12, DNAJB2, DNAJB8-AS1, DNAJB9, DNAJC11, DNAJC16, DNAJC21, DNAJC22, DNAJC6, DNAJC9, DNAJC9-AS1, DNASE1, DNER, DNLZ, DNM1, DNM2, DNMBP, DNMT3A, DNMT3B, DNPEP, DNPH1, DOC2GP,
DOCK3, DOCK5, DOCK6, DOCK8, DOCK8-AS1, DOCK9, DOK2, DONSON, DOP1A, DPAGT1, DPEP3, DPF2, DPH1, DPH2, DPH6, DPH7, DPP3, DPP8, DPP9, DPY19L1, DPY19L4, DPYS, DPYSL3, DPYSL5, DRAM1,
DRC12, DRC2, DRC8, DRD1, DRD3, DRD4, DRG2, DROSHA, DSC2, DSEL, DSN1, DTD1, DTD2, DTL, DTWD1, DTWD2, DTX4, DUSP1, DUSP10, DUSP11, DUSP12, DUSP13B, DUSP14, DUSP16, DUSP18,
DUSP2, DUSP23, DUSP28, DUSP3, DUSP4, DUSP5, DUSP7, DVL1, DYM, DYNC1LI2, DYNC2H1, DYNLL1, DYNLL2, DYNLRB2, DYRK2, DYRK3, DYSF, DZIP1L, DZIP3, E2F1, E2F2, E2F3, E4F1, EAF1, EARS2,
EBF1, EBF2, ECD, ECE2, ECEL1, ECHDC2, ECI1, ECSIT, EDAR, EDEM2, EDN1, EDN2, EEF1D, EEF2, EEF2K, EEIG2, EFCAB10, EFCAB11, EFCAB13, EFEMP1, EFEMP2, EFHD1, EFNA4, EFNA5, EFNB1,
EFNB2, EFR3B, EGFEM1P, EGFLAM, EGLN2, EGR1, EGR2, EGR3, EGR4, EHBP1L1, EHD1, EHD2, EHD3, EHD4, EI24, EID2, EID2B, EIF1, EIF1AD, EIF1B, EIF2B4, EIF2B5, EIF2D, EIF2S1, EIF2S3,
EIF3F, EIF3G, EIF3J, EIF4E, EIF4E2, EIF4EBP1, EIF4EBP3, EIF4H, EIF5, EIF5A2, EIF5B, ELAVL3, ELAVL4, ELF3, ELF4, ELF5, ELFN1, ELFN2, ELK4, ELL, ELL2, ELL3, ELMO1, ELMO2, ELMO3,
ELMOD2, ELN, ELOF1, ELOVL1, ELOVL2, ELOVL4, ELOVL7, ELP5, ELP6, EMB, EMBP1, EMC6, EMC8, EMC9, EME2, EMID1, EML3, EML5, EML6, EMP2, EMX2, EMX2OS, ENAH, ENC1, ENDOD1,
ENDOG, ENKD1, ENO1, ENO1-AS1, ENOPH1, ENOSF1, ENOX1, ENPP1, ENPP6, ENTPD3, ENTPD4, ENTPD6, ENTPD7, ENTREP1, ENTREP2, ENTREP3, EOGT, EOLA2, EOMES, EP300, EP400, EPAS1, EPB41L2, EPB41L4A, EPB41L4A-AS1,
EPB41L4B, EPB42, EPC1, EPC2, EPCIP-AS1, EPDR1, EPHA1, EPHA2, EPHA4, EPHA5, EPHA6, EPHA7, EPHB1, EPHB2, EPHB3, EPHB4, EPHB6, EPHX1, EPHX3, EPHX4, EPN2, EPN3, EPO, EPOP, EPOR,
EPRS1, EPS8L2, ERAP1, ERBB3, ERBIN, ERC2, ERCC4, ERCC5, ERI2, ERICH6, ERLIN1, ERLIN2, ERMAP, ERMARD, ERMN, ERMP1, ERP29, ESAM, ESCO1, ESD, ESPL1, ESPN, ESR2, ESRP1, ESRP2,
ESRRA, ESS2, ESX1, ESYT1, ESYT2, ETFB, ETFDH, ETHE1, ETNPPL, ETS2, ETV1, ETV6, ETV7, EVA1C, EVC, EVC2, EVI5L, EVPLL, EXD1, EXD3, EXO1, EXOC2, EXOC5, EXOC7, EXOG,
EXOSC1, EXOSC2, EXOSC3, EXOSC6, EXOSC8, EXT2, EXTL3, EYA1, EYA3, EYA4, EZH1, EZR, F10, F11R, F2R, F2RL1, F2RL3, F3, F5, FA2H, FAAP100, FABP5, FABP6, FADS1, FADS2,
FADS3, FADS6, FAF1, FAF2, FAHD2A, FAM107A, FAM107B, FAM110B, FAM111A, FAM111B, FAM120A, FAM120AOS, FAM124A, FAM131C, FAM133B, FAM149A, FAM149B1, FAM151B, FAM156A, FAM161A, FAM161B, FAM162A, FAM167A, FAM167B, FAM171A1,
FAM171A2, FAM171B, FAM174B, FAM177B, FAM181B, FAM184A, FAM193B, FAM194C, FAM199X, FAM201A, FAM20A, FAM215A, FAM216A, FAM217B, FAM220A, FAM221A, FAM222A, FAM223A, FAM223B, FAM225A, FAM225B, FAM227B, FAM229B, FAM241A, FAM241B,
FAM24B, FAM24B-CUZD1, FAM32A, FAM3C, FAM43A, FAM47E-STBD1, FAM50B, FAM53B, FHIP1A, FHIP2A, FHIP2B, FIMP1, FMC1, FYB2, GASK1B, GON7, GPAT4, GRK2, HAPSTR1, HDHD5, HOATZ, HROB, HYCC1, HYCC2, IFT38,
INAVA, INKA1, INKA2, INSYN2A, INSYN2B, INTS15, KCNJ5-AS1, KNL1, KYAT1, LIAT1, LINC01621, LINC02210, LINC02716, LINC02870, LINC02875, LINC02908, LINC02913, LINC03040, MAIP1, MEIOC, MIDEAS, MINDY4, MIR1915HG, MIR646HG, MISO1,
MIX23, MOSMO, MTNAP1, MTRES1, MTRFR, MUCL3, MYG1, MYRF-AS1, NALF1, NALF2, NCBP3, NIBAN1, NIBAN2, NKAPD1, ODAD1, ODAD3, ODR4, OTULINL, PABIR1, PAK6-AS1, PAX6-AS1, PCOTH, PGCKA1, PHETA2, PIERCE1,
POLR1G, POPDC1, POPDC1-AS1, POU2AF3, PRMT2IP, RAB5IF, RBIS, RETREG1, RETREG2, RETREG3, REX1BD, RIGI, RMC1, RRM2, RTL10, RTL8A, S1PR3, SAXO5, SGF29, SHLD2, SIRAL2, SLIRP-OT1, SMIM29, SNHG28, SOFU1,
SPACDR, SPMIP4, SPOUT1, SPRING1, STMP1, STUM, SVBP, TAFA2, TAFA3, TAFA4, TASOR, TASOR2, TEDC1, TENT5A, TEX55, TIMCC, TLCD3B, TLE5, TMEM121B, TMEM266, TMEM267, TMEM268, TRAPPC14, TRIR, TRMO,
TSPOAP1, UQCC4, UTP25, VCF1, VCF2, VMA22, VPS35L, VSIR, WHRN, XTBD1, YJU2, ZFTA, ZFTRAF1
